# telomere maintenance

Organism: Xenopus tropicalis
Source: Gene Ontology annotations
Aspect: biological process
Evidence codes: IBA biological aspect of ancestor; IEA electronic annotation; ISS sequence or structural similarity

Any process that contributes to the maintenance of proper telomeric length and structure by affecting and monitoring the activity of telomeric proteins, the length of telomeric DNA and the replication and repair of the DNA. These processes includes those that shorten, lengthen, replicate and repair the telomeric DNA sequences.

Genes annotated directly (5):
- rpa2 (replication protein A2): acts upstream of or within, ISS
- stn1 (STN1, CST complex subunit): acts upstream of or within, ISS
- wrn (Werner syndrome, RecQ helicase-like): acts upstream of or within, IEA | involved in, IBA
- xrcc5 (X-ray repair complementing defective repair in Chinese hamster cells 5): acts upstream of or within, IEA | involved in, IBA
- xrcc6 (X-ray repair complementing defective repair in Chinese hamster cells 6): acts upstream of or within, IEA | involved in, IBA

Genes annotated directly: acts upstream of or within, IEA (11):
rad50 nbn terf1 terf2ip acd terf2 pif1 tert ercc1 rtel1 pot1

Genes annotated directly: involved in, IBA (15):
lrrc34, rad52, dclre1c, mre11, rad51d, LOC101734537, recql4, leprotl1, prkdc, atr, rif1, znf365, proser1, blm, hus1

Further genes annotated to more specific terms (12):
- ctc1 (CTS telomere maintenance complex component 1)
- dclre1b (DNA cross-link repair 1B)
- dna2 (DNA replication helicase/nuclease 2)
- gar1 (GAR1 homolog, ribonucleoprotein)
- hmbox1 (homeobox containing 1)
- nhp2 (NHP2 ribonucleoprotein)
- ptges3 (prostaglandin E synthase 3)
- slx1a (SLX1 homolog A, structure-specific endonuclease subunit)
- slx4 (SLX4 structure-specific endonuclease subunit)
- tep1 (telomerase associated protein 1)
- tinf2 (TERF1 (TRF1)-interacting nuclear factor 2)
- xrcc3 (X-ray repair complementing defective repair in Chinese hamster cells 3)

Identifier: GO:0000723
Parent terms: is a DNA metabolic process; is a telomere organization
Child terms with annotated genes: telomere maintenance via recombination (3); telomere maintenance via telomere lengthening (11); telomere capping (7); telomeric loop formation (1); telomere maintenance via semi-conservative replication (1); telomere maintenance in response to DNA damage (3); telomeric loop disassembly (2); telomere maintenance via telomere trimming (3)
